Organism: Homo sapiens
Source: DisGeNET, curated associations
Class: Disease or Syndrome

Associated genes (8):
- PMP22 (peripheral myelin protein 22): score 0.30; CTD; 1 papers
- POMC (proopiomelanocortin): score 0.30; CTD; 1 papers
- SCN1A (sodium voltage-gated channel alpha subunit 1): score 0.30; CTD; 1 papers
- SCN9A (sodium voltage-gated channel alpha subunit 9): score 0.30; CTD; 0 papers
- STXBP1 (syntaxin binding protein 1): score 0.30; CTD; 1 papers
- RAPGEF2 (Rap guanine nucleotide exchange factor 2): score 0.30; CTD; 1 papers
- TNRC6A (trinucleotide repeat containing adaptor 6A): score 0.30; CTD; 1 papers
- SAMD12 (sterile alpha motif domain containing 12): score 0.30; CTD; 1 papers

Disease: Myoclonic Encephalopathy
UMLS: C0438414
